GO term: inosine biosynthetic process
Species: Sus scrofa
Database: Gene Ontology annotations
Description: The chemical reactions and pathways resulting in the formation of inosine, hypoxanthine riboside, a nucleoside found free but not in combination in nucleic acids except in the anticodons of some tRNAs.
Identifier: GO:0046103
Synonyms: inosine anabolism; inosine biosynthesis; inosine formation; inosine synthesis
Parent terms: is a inosine metabolic process; is a purine ribonucleoside biosynthetic process
Aspect: biological process
Evidence codes: IBA biological aspect of ancestor

Genes annotated directly (2):
- ADA2 (adenosine deaminase 2): involved in, IBA
- MAPDA (N6-Methyl-AMP deaminase): involved in, IBA
